Organism: Mus musculus
Source: Gene Ontology annotations
Aspect: biological process
Evidence codes: IBA biological aspect of ancestor; IEA electronic annotation; ISO sequence orthology; ISS sequence or structural similarity

Genes annotated directly (1):
- Klhdc8b (kelch domain containing 8B): involved in, ISS; IBA; IEA; ISO

Genes annotated directly: involved in, IEA (4):
Espl1, Ska1, Ttk, Wapl

Further genes annotated to more specific terms (253):
1700009N14Rik, 1700028K03Rik, 4930447C04Rik, Aaas, Abraxas1, Abraxas2, Actr2, Actr3, Ago4, Akap8, Akap8l, Ankrd31, Ankrd53, Arhgap33os, Arhgef10, Asb7, Aspm, Atf6b, Atm, Aurka, Aurkb, Bag6, Bccip, Becn1, Bend2,
Birc5, Brca2, Brip1, Bub3, Ccdc61, Ccdc66, Ccnb1, Ccnb1ip1, Ccnb2, Ccne1, Ccne2, Cdc20, Cdc23, Cdca8, Cdt1, Cenpa, Cenpc1, Cenpe, Cenpf, Cenpi, Cenpq, Cenpv, Cep192, Cep57, Cep57l1,
Cep63, Champ1, Chek2, Chmp1a, Chmp1b, Chmp2a, Chmp2b, Chmp3, Chmp4c, Chmp5, Chmp6, Chmp7, Cit, Ckap2l, Clasp1, Clasp2, Cltc, Cpeb1, Cul3, Dcaf13, Dctn2, Ddb1, Dis3l2, Dmc1, Dnmt3c,
Dsn1, Ehmt2, Eml3, Eml4, Fancd2, Fbxo47, Fbxo5, Flna, Fmn2, Gcna, Gem, Golga2, H3f3c, Haspin, Hormad1, Hormad2, Iho1, Incenp, Ino80, Kansl1, Kansl3, Kash5, Kat2b, Kat5, Katnb1,
Khdc3, Kif11, Kif14, Kif15, Kif18a, Kif18b, Kif22, Kif23, Kif2a, Kif2b, Kif2c, Kif3b, Kif4, Kifc1, Kifc5b, Klhl22, Knl1, Knstrn, Kntc1, Kpnb1, Lats1, Lsm14a, M1ap, Mad1l1, Mad2l1,
Mael, Majin, Map10, Map1s, Map9, Mapre1, Mcmdc2, Mei1, Mei4, Meikin, Meiob, Meioc, Mis12, Misp, Mlh1, Mlh3, Mnd1, Morc2b, Mre11a, Msh4, Msh5, Mybl2, Mzt1, Ncapd2, Ncapd3,
Ncapg, Ncapg2, Ncaph, Ncaph2, Ndc1, Ndc80, Nek2, Nipbl, Nsl1, Nudc, Nuf2, Nup62, Nusap1, Phf13, Pibf1, Pinx1, Plk1, Pmf1, Poldip2, Ppp2r1a, Prc1, Prdm9, Prickle1, Psmc3ip, Psrc1,
Pten, Pttg1, Rab11a, Rab24, Racgap1, Rad21l, Ran, Rangrf, Rasl2-9, Rb1, Rec8, Rhoa, Rnf212, Rnf212b, Rrs1, Sack1d, Seh1l, Septin1, Sgo1, Sgo2a, Sgo2b, Shoc1, Sirt1, Sirt7, Ska2,
Ska3, Skp1, Smc1a, Smc2, Smc3, Smc4, Snhg15, Spag5, Spata22, Spc24, Spc25, Spdl1, Spdya, Spice1, Spidr, Spo11, Stag1, Stag2, Stag3, Sun1, Syce1, Syce1l, Syce2, Syce3, Sycp1,
Sycp3, Syde1, Terb1, Terb2, Terf1, Tex11, Tex12, Tex14, Tex15, Tex19.1, Top2a, Top2b, Tpx2, Trappc12, Trip13, Tubg1, Tubg2, Ube2b, Uhrf1, Vps4a, Vps4b, Washc1, Washc5, Wrap73, Zcwpw1,
Zfp207, Zw10, Zwint

GO term: nuclear chromosome segregation
The process in which genetic material, in the form of nuclear chromosomes, is organized into specific structures and then physically separated and apportioned to two or more sets. Nuclear chromosome segregation begins with the condensation of chromosomes, includes chromosome separation, and ends when chromosomes have completed movement to the spindle poles.
Identifier: GO:0098813
Parent terms: is a chromosome segregation
Child terms with annotated genes: sister chromatid segregation (149); meiotic chromosome segregation (113); spindle elongation (11); chromosome movement towards spindle pole (8); metaphase chromosome alignment (92)
